# Primary immunodeficiency

Organism: Homo sapiens
Source: miEAA, miRPathDB KEGG mature

microRNAs (2):
hsa-miR-345-5p, hsa-miR-4320
